Organism: Homo sapiens
Source: Harmonizome dataset GAD Gene-Disease Associations
Set type: disease
Association: gene-disease associations curated from genetic association studies
Measurement: genetic association by data aggregation from genome-wide association and other genetic association studies

Genes (9):
- ESR2 (estrogen receptor 2)
- VDR (vitamin D receptor)
- TNFRSF11B (TNF receptor superfamily member 11b)
- COL1A1 (collagen type I alpha 1 chain)
- UGT2B17 (UDP glucuronosyltransferase family 2 member B17)
- IL6 (interleukin 6)
- ADAMTS18 (ADAM metallopeptidase with thrombospondin type 1 motif 18)
- TGFBR3 (transforming growth factor beta receptor 3)
- ESR1 (estrogen receptor 1)

Set: hip fractures; osteoporosis
disease cluster belonging to disease group metabolic (Genetic Association Database)
